Organism: Mus musculus
Source: Alliance of Genome Resources curated wild-type expression
Aspect: anatomical structure

Genes expressed here (51):
- Acta2 (actin alpha 2, smooth muscle, aorta): (TS22, immunohistochemistry) PMID:27181681; (TS25, immunohistochemistry) PMID:27181681; 2 more
- Adora1 (adenosine A1 receptor): (TS26, RT-PCR) PMID:41165563; (TS27, RT-PCR) PMID:41165563; 2 more
- Adora2a (adenosine A2a receptor): (TS27, RT-PCR) PMID:41165563; (TS22, RT-PCR) PMID:41165563; 2 more
- Adora2b (adenosine A2b receptor): (TS27, RT-PCR) PMID:41165563; (TS26, RT-PCR) PMID:41165563; 2 more
- Adora3 (adenosine A3 receptor): (TS24, RT-PCR) PMID:41165563; (TS26, RT-PCR) PMID:41165563; 2 more
- Bmper (BMP-binding endothelial regulator): (TS26, RT-PCR) PMID:22342504
- Ccn2 (cellular communication network factor 2): (TS22, RNA in situ) PMID:15376321
- Ccn5 (cellular communication network factor 5): (TS26, RT-PCR) PMID:22342504
- Clca3a2 (chloride channel accessory 3A2): (TS26, RT-PCR) PMID:24790087
- Cnn1 (calponin 1): (TS21, RNA in situ) PMID:18635823; (TS23, RNA in situ) PMID:18635823; 1 more
- Col8a1 (collagen, type VIII, alpha 1): (TS26, RT-PCR) PMID:22342504
- Cxcl1 (C-X-C motif chemokine ligand 1): (TS26, RT-PCR) PMID:22342504
- Cxcl15 (C-X-C motif chemokine ligand 15): (TS26, RT-PCR) PMID:22342504
- Cxcr4 (C-X-C motif chemokine receptor 4): (TS26, RT-PCR) PMID:24790087
- Cyp2j6 (cytochrome P450, family 2, subfamily j, polypeptide 6): (TS25, RT-PCR) PMID:19801493; (TS25, immunohistochemistry) PMID:19801493; 2 more
- Cyp2j9 (cytochrome P450, family 2, subfamily j, polypeptide 9): (TS26, RT-PCR) PMID:19801493; (TS25, RT-PCR) PMID:19801493; 2 more
- Edn1 (endothelin 1): (TS21, RNA in situ) PMID:18635823
- Ednra (endothelin receptor type A): (TS21, RNA in situ) PMID:18635823
- Egln3 (egl-9 family hypoxia-inducible factor 3): (TS26, RT-PCR) PMID:22342504
- Eln (elastin): (TS26, immunohistochemistry) PMID:18635823; (TS21, immunohistochemistry) PMID:18635823; 2 more
- Epas1 (endothelial PAS domain protein 1): (TS21, RNA in situ) PMID:18635823; (TS22, knock-in reporter) PMID:18635823; 2 more
- Epgn (epithelial mitogen): (TS26, RT-PCR) PMID:22342504
- Foxc1 (forkhead box C1): (TS27, knock-in reporter) PMID:10479458
- Foxf1 (forkhead box F1): (TS26, RT-PCR) PMID:24790087
- Grik2 (glutamate receptor, ionotropic, kainate 2 (beta 2)): (TS26, RT-PCR) PMID:24790087
- Kcnma1 (potassium large conductance calcium-activated channel, subfamily M, alpha member 1): (TS26, RT-PCR) PMID:24790087; (TS23, RT-PCR) PMID:24790087; 3 more
- Kcnmb1 (potassium large conductance calcium-activated channel, subfamily M, beta member 1): (TS23, RT-PCR) PMID:24790087; (TS27, RT-PCR) PMID:24790087; 2 more
- Kcnmb2 (potassium large conductance calcium-activated channel, subfamily M, beta member 2): (TS26, RT-PCR) PMID:24790087
- Kdr (kinase insert domain protein receptor): (TS26, knock-in reporter) PMID:15142832; (TS27, knock-in reporter) PMID:15142832
- Myh11 (myosin, heavy polypeptide 11, smooth muscle): (TS27, immunohistochemistry) PMID:8620598; (TS26, RT-PCR) PMID:22342504; 2 more
- Mylpf (myosin light chain, phosphorylatable, fast skeletal muscle): (TS26, RT-PCR) PMID:22342504
- Myocd (myocardin): (TS26, RT-PCR) PMID:22342504
- Nos1 (nitric oxide synthase 1, neuronal): (TS26, RT-PCR) PMID:15142832; (TS25, RT-PCR) PMID:15142832; 2 more
- Nos2 (nitric oxide synthase 2, inducible): (TS27, RT-PCR) PMID:15142832; (TS24, RT-PCR) PMID:15142832; 2 more
- Nos3 (nitric oxide synthase 3, endothelial cell): (TS26, RT-PCR) PMID:15142832; (TS26, RNA in situ) PMID:15142832; 4 more
- Npr3 (natriuretic peptide receptor 3): (TS26, RT-PCR) PMID:22342504
- Pecam1 (platelet/endothelial cell adhesion molecule 1): (TS25, immunohistochemistry) PMID:27181681; (TS22, immunohistochemistry) PMID:27181681; 2 more
- Popdc1 (popeye domain cAMP effector 1): (TS26, RT-PCR) PMID:22342504
- Prdm6 (PR domain containing 6): (TS25, immunohistochemistry) PMID:27181681; (TS22, immunohistochemistry) PMID:27181681; 2 more
- Prrx1 (paired related homeobox 1): (TS22, RNA in situ) PMID:7577675
- Prrx2 (paired related homeobox 2): (TS22, RNA in situ) PMID:7577675
- Ptger4 (prostaglandin E receptor 4 (subtype EP4)): (TS24, RNA in situ) PMID:24146253; (TS27, RNA in situ) PMID:22342504; 5 more
- Pvalb (parvalbumin): (TS26, RT-PCR) PMID:22342504
- Ryr3 (ryanodine receptor 3): (TS26, RT-PCR) PMID:22342504
- Sfrp2 (secreted frizzled-related protein 2): (TS22, RNA in situ) PMID:9739103
- Slit2 (slit guidance ligand 2): (TS26, RT-PCR) PMID:24790087
- Sost (sclerostin): (TS23, RNA in situ) PMID:17195180
- Tfap2b (transcription factor AP-2 beta): (TS26, immunohistochemistry) PMID:18635823; (TS21, RNA in situ) PMID:21829553; 6 more
- Tgfbi (transforming growth factor, beta induced): (TS26, RT-PCR) PMID:24790087; (TS22, RNA in situ) PMID:15907457
- Thsd7b (thrombospondin, type I, domain containing 7B): (TS21, RNA in situ) PMID:16139508
- Tnfrsf11b (tumor necrosis factor receptor superfamily, member 11b (osteoprotegerin)): (TS23, RNA in situ) PMID:9108485

Structure: ductus arteriosus
Identifier: EMAPA:17858
Parent terms: part of arterial system
